ZBED4 (zinc finger BED-type containing 4)
Homo sapiens, ChEA3, GTEx co-expression library

Content: the 300 genes whose expression follows the factor's most closely across GTEx samples

Co-expressed genes (300):
MARS2, DKC1, POP1, CASP3, BORA, WDR4, NIPA2, NDC1, POLR1B, PPAN, PROSER1, PRR14L, NIP7, PALB2, LMNB2, PDCD11, NSUN2, KCTD5, UCK2, YRDC, CCNF, SPTY2D1, NUP50, INCENP, WDR36,
CNOT11, DPP3, NOL11, ANAPC1, STIL, POLQ, CSTF2, NRAS, BEND3, NOP2, RRP1B, TIMELESS, PMM2, POMK, TGS1, EZH2, ZNF468, PGBD4, GNL3, DHX33, ATAD5, TOP1, TOPBP1, NOP14, TDG,
EDEM1, TTF2, NUP205, BRCA2, TONSL, RCC1, EIF5A, PFAS, G3BP1, FEN1, MKI67, QTRT2, HPDL, LEO1, PSME3, HELLS, HMGA1, POLE2, UTP3, DCTN5, OGFRP1, TMPO, PCNA, RFC4, HNRNPF,
FIGNL1, ABT1, GART, NOP56, DNA2, MCM2, TWNK, CDCA7, PPAT, SMC4, PRPF4, ABCE1, TNPO3, HEATR1, PRIM1, XRCC2, RPIA, CHAMP1, SASS6, WDHD1, WDR43, CENPK, CSTF1, SGO1, WDR3,
FBXO5, TFDP1, KIF18B, POLD1, NCAPD2, RAD51AP1, MED1, ZBTB24, NUSAP1, ZNF749, POLR1C, E2F7, RNF4, KIFC1, BLNK, PUS1, APEX2, ESCO2, HNRNPAB, SIKE1, VHL, SERBP1, EXOSC2, SEC24A, HASPIN,
ALG10, CENPM, SLX4IP, MTFR2, DCAF13, NAA15, RCC2, NUP62, NEIL3, GCN1, ORC1, KIF11, SHMT2, YTHDF2, DNAAF2, ZNF724, POLH, TCF19, TARS1, EIF1AD, MGAT2, EXO1, PA2G4, CDT1, CTR9,
CARNMT1, ZNF296, INTS7, UMPS, EED, GEN1, RUMY2, GAR1, MCM4, BMS1, ZNF485, RUMY4, ERCC6L, WDR76, NOM1, PGAM5, DGUOK-AS1, CAPZA1, CDK1, CAPN15, BMAL2, CCT5, UBE2C, METTL2A, FAM111B,
PRKDC, NPM3, CNOT9, SNORA62, DHX37, NOP58, ZNF587B, LMNB1, HSPA14, DNAJC9, SMCR8, ZNF215, CMTR2, ELOA, ZNF770, CCNJ, TIFA, CDC6, OXSR1, CENPA, SCARNA12, NUP37, UTP15, NAT10, CRYBG1,
RMI2, EFTUD2, FANCB, RRP1, RUMY1, MTERF1, ZUP1, SLC7A1, MELK, MAPK6, PAICS, MAD2L1, NOLC1, RAN, WDR55, ZWINT, CHAC2, POM121, RRM2, SKA1, RMI1, YARS2, RFWD3, SPC25, GRWD1,
MALT1, MACC1, MREG, CDCA4, ZNF124, TEC, RBM15, GTF3C2, EYA3, XPO5, ECT2, SUZ12, SNHG3, NCAPG, SF3B3, GINS2, ASPM, EID1, PUM3, NUP153, URB2, KDM2B, DDIAS, CEPT1, CHEK1,
KIF20B, MIR17HG, TYMS, KIF14, AP1S3, WRAP53, LYPLA1, TRAF7, GABPB1, PRPF40A, GTPBP4, TUBA1C, HJURP, PCLAF, TICRR, PPP1CA, DARS2, TSR1, RARS1, ZSCAN22, RAD18, PTBP3, GMEB1, NCBP1, WAPL,
POLR1G, SNRNP40, BRIP1, CCT6A, CHAF1A, TMPPE, PDS5A, IKZF2, PRELID3B, UTP14A, PI4K2B, RFC5, FASTKD3, VPS9D1-AS1, ARF6, MCM10, PTRH2, ITGA4, CCNA2, FAXDC2, FBXO46, CDCA8, PDE12, ZNF557, BCL2L12
